# cell division

Organism: Candidozyma auris
Source: Gene Ontology annotations
Aspect: biological process
Evidence codes: IEA electronic annotation

The process resulting in division and partitioning of components of a cell to form more cells; may or may not be accompanied by the physical separation of a cell into distinct, individually membrane-bounded daughter cells.

Genes annotated directly (3):
- B9J08_003937: acts upstream of or within, IEA
- CJI97_003140: acts upstream of or within, IEA
- B9J08_003398: acts upstream of or within, IEA

Further genes annotated to more specific terms (34):
B9J08_001340, B9J08_001432, B9J08_000984, B9J08_002829, B9J08_002432, B9J08_000945, FKS1, B9J08_001636, B9J08_001311, CJI97_002199, B9J08_002308, B9J08_001868, B9J08_004339, B9J08_001457, B9J08_004935, B9J08_004241, B9J08_001137, B9J08_002203, B9J08_002053, B9J08_000354, B9J08_002608, B9J08_000561, B9J08_002223, B9J08_003220, B9J08_001463,
B9J08_000076, B9J08_000492, RHO1, B9J08_004392, B9J08_002109, B9J08_005213, B9J08_002611, B9J08_004138, CNA1

Identifier: GO:0051301
Parent terms: is a cellular process
Child terms with annotated genes: cytokinesis (30); septum digestion after cytokinesis (4)
